Organism: Homo sapiens
Source: Enrichr library lncHUB lncRNA Co-Expression
Set type: genes whose expression correlates most with the named gene across public RNA-seq samples
Resource: https://amp.pharm.mssm.edu/lnchub/

Genes (100):
- TEX54 (testis expressed 54)
- OR4K2 (olfactory receptor family 4 subfamily K member 2)
- TPI1 (triosephosphate isomerase 1)
- MRPL47 (mitochondrial ribosomal protein L47)
- PLCD1 (phospholipase C delta 1)
- ZCRB1 (zinc finger CCHC-type and RNA binding motif containing 1)
- PPHLN1 (periphilin 1)
- OR11A1 (olfactory receptor family 11 subfamily A member 1)
- SLC35G5 (solute carrier family 35 member G5)
- GOLGA8F (golgin A8 family member F)
- CCKBR (cholecystokinin B receptor)
- B3GNT5 (UDP-GlcNAc:betaGal beta-1,3-N-acetylglucosaminyltransferase 5)
- IAH1 (isoamyl acetate hydrolyzing esterase 1 (putative))
- BORCS5 (BLOC-1 related complex subunit 5)
- LCN9 (lipocalin 9)
- GPNMB (glycoprotein nmb)
- TGM7 (transglutaminase 7)
- CEBPZOS (CEBPZ opposite strand)
- AKR1C3 (aldo-keto reductase family 1 member C3)
- GJD4 (gap junction protein delta 4)
- DERA (deoxyribose-phosphate aldolase)
- DEFB118 (defensin beta 118)
- RBMX2 (RNA binding motif protein X-linked 2)
- FAM221B (family with sequence similarity 221 member B)
- ALDH3A1 (aldehyde dehydrogenase 3 family member A1)
- KIR2DS4 (killer cell immunoglobulin like receptor, two Ig domains and short cytoplasmic tail 4 (gene/pseudogene))
- NFILZ (NFIL3 like basic leucine zipper)
- KIR2DP1 (killer cell immunoglobulin like receptor, two Ig domains pseudogene 1)
- OR10S1 (olfactory receptor family 10 subfamily S member 1)
- RPL22L1 (ribosomal protein L22 like 1)
- GAPDH (glyceraldehyde-3-phosphate dehydrogenase)
- SPATA3 (spermatogenesis associated 3)
- RHNO1 (RAD9-HUS1-RAD1 interacting nuclear orphan 1)
- CATSPER4 (cation channel sperm associated 4)
- ERGIC2 (ERGIC and golgi 2)
- SLC35G3 (solute carrier family 35 member G3)
- CRX (cone-rod homeobox)
- DAPL1 (death associated protein like 1)
- NDUFB5 (NADH:ubiquinone oxidoreductase subunit B5)
- KIR3DL3 (killer cell immunoglobulin like receptor, three Ig domains and long cytoplasmic tail 3)
- MCF2L2 (MCF.2 cell line derived transforming sequence-like 2)
- CST8 (cystatin 8)
- GOLGA8G (golgin A8 family member G)
- MAGEA4 (MAGE family member A4)
- FAM133A (family with sequence similarity 133 member A)
- MCCC1 (methylcrotonyl-CoA carboxylase subunit 1)
- GOLGA6D (golgin A6 family member D)
- MFN1 (mitofusin 1)
- FBXO27 (F-box protein 27)
- DCUN1D1 (defective in cullin neddylation 1 domain containing 1)
- DRG1 (developmentally regulated GTP binding protein 1)
- PRPSAP2 (phosphoribosyl pyrophosphate synthetase associated protein 2)
- KIR3DL1 (killer cell immunoglobulin like receptor, three Ig domains and long cytoplasmic tail 1)
- TAAR5 (trace amine associated receptor 5)
- ATP6V1E2 (ATPase H+ transporting V1 subunit E2)
- DEFB105A (defensin beta 105A)
- ACTL6A (actin like 6A)
- DDX47 (DEAD-box helicase 47)
- CTAG1B (cancer/testis antigen 1B)
- KATNBL1 (katanin regulatory subunit B1 like 1)
- PNPT1 (polyribonucleotide nucleotidyltransferase 1)
- GOLGA6C (golgin A6 family member C)
- GLT6D1 (glycosyltransferase 6 domain containing 1)
- BCL7C (BAF chromatin remodeling complex subunit BCL7C)
- GOLT1B (golgi transport 1B)
- RPL35 (ribosomal protein L35)
- OR2B3 (olfactory receptor family 2 subfamily B member 3)
- LYPD4 (LY6/PLAUR domain containing 4)
- EOMES (eomesodermin)
- ALG10 (ALG10 alpha-1,2-glucosyltransferase)
- SLC35G4 (solute carrier family 35 member G4)
- TMEM225 (transmembrane protein 225)
- SLC19A4P (solute carrier family 19 member 4, pseudogene)
- DEPDC4 (DEP domain containing 4)
- OR5A1 (olfactory receptor family 5 subfamily A member 1)
- SLC2A3 (solute carrier family 2 member 3)
- DAOA (D-amino acid oxidase activator)
- CYLC2 (cylicin 2)
- MRPL51 (mitochondrial ribosomal protein L51)
- SPAM1 (sperm adhesion molecule 1)
- DKKL1 (dickkopf like acrosomal protein 1)
- CD9 (CD9 molecule)
- CTAG1A (cancer/testis antigen 1A)
- OR5W2 (olfactory receptor family 5 subfamily W member 2)
- PADI6 (peptidyl arginine deiminase 6)
- OR10K1 (olfactory receptor family 10 subfamily K member 1)
- GEMIN6 (gem nuclear organelle associated protein 6)
- GOLGA6L7 (golgin A6 family like 7)
- OR6S1 (olfactory receptor family 6 subfamily S member 1)
- PLSCR2 (phospholipid scramblase 2)
- OR9Q1 (olfactory receptor family 9 subfamily Q member 1)
- GOLGA6A (golgin A6 family member A)
- PROP1 (PROP paired-like homeobox 1)
- KIR2DL3 (killer cell immunoglobulin like receptor, two Ig domains and long cytoplasmic tail 3)
- PRSS37 (serine protease 37)
- GOLGA6B (golgin A6 family member B)
- ZNF639 (zinc finger protein 639)
- EIF5A2 (eukaryotic translation initiation factor 5A2)
- ACP1 (acid phosphatase 1)
- NCR1 (natural cytotoxicity triggering receptor 1)

Gene list: LINC00376
